Curated Gene Ontology annotations of one organism
Evidence codes: IDA direct assay

extracellular region (cellular component, GO:0005576)
- C0HLZ3 (Toxin Cbi1): located in, IDA PMID:35024608

Organism: Centruroides bicolor
